# PMC9503228-12916 2022 2514 MOESM9 ESM.xlsx-RNA UP METH UP NO FILTER-Gene

Organism: Homo sapiens
Source: Enrichr library Rummagene signatures
Set type: gene sets mined from supplementary tables of open-access papers
Resource: https://rummagene.com/

Labelled up (127):
- ABCC3 (ATP binding cassette subfamily C member 3)
- ABI3 (ABI family member 3)
- ABLIM3 (actin binding LIM protein family member 3)
- ABR (ABR activator of RhoGEF and GTPase)
- ADAT1 (adenosine deaminase tRNA specific 1)
- AMOTL1 (angiomotin like 1)
- ANO5 (anoctamin 5)
- ARFGAP2 (ARF GTPase activating protein 2)
- ARHGAP1 (Rho GTPase activating protein 1)
- ARHGDIA (Rho GDP dissociation inhibitor alpha)
- ARID1A (AT-rich interaction domain 1A)
- ASAP2 (ArfGAP with SH3 domain, ankyrin repeat and PH domain 2)
- ASGR1 (asialoglycoprotein receptor 1)
- ASRGL1 (asparaginase and isoaspartyl peptidase 1)
- ATF6B (activating transcription factor 6 beta)
- ATG4B (autophagy related 4B cysteine peptidase)
- ATP6V0A1 (ATPase H+ transporting V0 subunit a1)
- BTBD2 (BTB domain containing 2)
- CACNA2D3 (calcium voltage-gated channel auxiliary subunit alpha2delta 3)
- CALD1 (caldesmon 1)
- CALR (calreticulin)
- CAMTA2 (calmodulin binding transcription activator 2)
- CAPZB (capping actin protein of muscle Z-line subunit beta)
- CDC42BPB (CDC42 binding protein kinase beta)
- CDC42EP2 (CDC42 effector protein 2)
- CDH1 (cadherin 1)
- CLN3 (CLN3 lysosomal/endosomal transmembrane protein, battenin)
- CLPB (ClpB family mitochondrial disaggregase)
- CLU (clusterin)
- CMIP (c-Maf inducing protein)
- CPT1A (carnitine palmitoyltransferase 1A)
- CTSH (cathepsin H)
- CUX1 (cut like homeobox 1)
- CYFIP1 (cytoplasmic FMR1 interacting protein 1)
- DAXX (death domain associated protein)
- DCTN2 (dynactin subunit 2)
- DNM3 (dynamin 3)
- DTNBP1 (dystrobrevin binding protein 1)
- EDC4 (enhancer of mRNA decapping 4)
- EEF2K (eukaryotic elongation factor 2 kinase)
- EEIG1 (estrogen-induced osteoclastogenesis regulator 1)
- EIF4G1 (eukaryotic translation initiation factor 4 gamma 1)
- EML3 (EMAP like 3)
- ERCC1 (ERCC excision repair 1, endonuclease non-catalytic subunit)
- GABBR1 (gamma-aminobutyric acid type B receptor subunit 1)
- GALNT5 (polypeptide N-acetylgalactosaminyltransferase 5)
- GSTP1 (glutathione S-transferase pi 1)
- GUCY1A1 (guanylate cyclase 1 soluble subunit alpha 1)
- H6PD (hexose-6-phosphate dehydrogenase/glucose 1-dehydrogenase)
- HFE (homeostatic iron regulator)
- HINFP (histone H4 transcription factor)
- HMBS (hydroxymethylbilane synthase)
- HPCAL1 (hippocalcin like 1)
- IFFO1 (intermediate filament family orphan 1)
- IGF2BP3 (insulin like growth factor 2 mRNA binding protein 3)
- IGFBP7 (insulin like growth factor binding protein 7)
- INF2 (inverted formin 2)
- INPPL1 (inositol polyphosphate phosphatase like 1)
- ITGAM (integrin subunit alpha M)
- ITGB3 (integrin subunit beta 3)
- LIPA (lipase A, lysosomal acid type)
- LTBP1 (latent transforming growth factor beta binding protein 1)
- MBD3 (methyl-CpG binding domain protein 3)
- MFAP3L (microfibril associated protein 3 like)
- MGMT (O-6-methylguanine-DNA methyltransferase)
- MKNK2 (MAPK interacting serine/threonine kinase 2)
- MR1 (major histocompatibility complex, class I-related)
- MTA1 (metastasis associated 1)
- MTPN (myotrophin)
- MYLK (myosin light chain kinase)
- MYOM2 (myomesin 2)
- NBEAL2 (neurobeachin like 2)
- NCLN (nicalin)
- NEIL3 (nei like DNA glycosylase 3)
- NOC2L (NOC2 like nucleolar associated transcriptional repressor)
- NPC2 (NPC intracellular cholesterol transporter 2)
- NR2C2AP (nuclear receptor 2C2 associated protein)
- OGDH (oxoglutarate dehydrogenase)
- OGFOD1 (2-oxoglutarate and iron dependent oxygenase domain containing 1)
- ORAI2 (ORAI calcium release-activated calcium modulator 2)
- P2RY12 (purinergic receptor P2Y12)
- PARD3 (par-3 family cell polarity regulator)
- PCSK6 (proprotein convertase subtilisin/kexin type 6)
- PDE3A (phosphodiesterase 3A)
- PDE5A (phosphodiesterase 5A)
- PDXK (pyridoxal kinase)
- PI4KB (phosphatidylinositol 4-kinase beta)
- PITPNM2 (phosphatidylinositol transfer protein membrane associated 2)
- PKN1 (protein kinase N1)
- PLAC8 (placenta associated 8)
- PLEKHM2 (pleckstrin homology and RUN domain containing M2)
- PRR5 (proline rich 5)
- PTGS1 (prostaglandin-endoperoxide synthase 1)
- PTPN18 (protein tyrosine phosphatase non-receptor type 18)
- PTPRA (protein tyrosine phosphatase receptor type A)
- PXN (paxillin)
- RAB32 (RAB32, member RAS oncogene family)
- RHOBTB1 (Rho related BTB domain containing 1)
- RIN3 (Ras and Rab interactor 3)
- SEC16A (SEC16 homolog A, endoplasmic reticulum export factor)
- SERPINA1 (serpin family A member 1)
- SERTAD2 (SERTA domain containing 2)
- SETD1B (SET domain containing 1B, histone lysine methyltransferase)
- SF3A2 (splicing factor 3a subunit 2)
- SLC43A3 (solute carrier family 43 member 3)
- SLC61A1 (solute carrier family 61 member 1)
- SNX11 (sorting nexin 11)
- SPARC (secreted protein acidic and cysteine rich)
- SREBF1 (sterol regulatory element binding transcription factor 1)
- SREBF2 (sterol regulatory element binding transcription factor 2)
- ST8SIA1 (ST8 alpha-N-acetyl-neuraminide alpha-2,8-sialyltransferase 1)
- STON2 (stonin 2)
- TFPI (tissue factor pathway inhibitor)
- TK2 (thymidine kinase 2)
- TNFRSF1A (TNF receptor superfamily member 1A)
- TOR3A (torsin family 3 member A)
- TP53 (tumor protein p53)
- TPCN1 (two pore segment channel 1)
- TPM1 (tropomyosin 1)
- TSC2 (TSC complex subunit 2)
- TUBB1 (tubulin beta 1 class VI)
- UBE2R2 (ubiquitin conjugating enzyme E2 R2)
- VDAC1 (voltage dependent anion channel 1)
- VEPH1 (ventricular zone expressed PH domain containing 1)
- VMAC (vimentin type intermediate filament associated coiled-coil protein)
- WWP2 (WW domain containing E3 ubiquitin protein ligase 2)
- ZC3H3 (zinc finger CCCH-type containing 3)

Study: PMC9503228
